Organism: Homo sapiens
Source: Human Phenotype Ontology gene annotations

Genes with this phenotype in their diseases (1):
- LAMB1 (laminin subunit beta 1): adult-onset leukoencephalopathy without lacunae (OMIM:621424, 5/5)

Phenotype: Anterograde memory impairment
The impaired ability to establish new long-term memories.
Identifier: HP:0033689
Synonyms: Anterograde amnesia
Parent terms: is a Long term memory impairment
